# midbrain development

Organism: Bos taurus
Source: Gene Ontology annotations
Aspect: biological process
Evidence codes: IBA biological aspect of ancestor; IEA electronic annotation; ISS sequence or structural similarity

The process whose specific outcome is the progression of the midbrain over time, from its formation to the mature structure. The midbrain is the middle division of the three primary divisions of the developing chordate brain or the corresponding part of the adult brain (in vertebrates, includes a ventral part containing the cerebral peduncles and a dorsal tectum containing the corpora quadrigemina and that surrounds the aqueduct of Sylvius connecting the third and fourth ventricles).

Genes annotated directly (2):
- FOXB1 (forkhead box B1): involved in, ISS; IEA
- OTX1 (orthodenticle homeobox 1): involved in, IBA

Genes annotated directly: involved in, IEA (4):
- LRP6 (LDL receptor related protein 6)
- UQCRQ (ubiquinol-cytochrome c reductase complex III subunit VII)
- WNT1 (Wnt family member 1)
- WNT5A (Wnt family member 5A)

Further genes annotated to more specific terms (2):
RAC1 WNT2

Identifier: GO:0030901
Synonyms: mesencephalon development
Parent terms: is a animal gross anatomical part developmental process; part of brain development
Child terms with annotated genes: cell proliferation in midbrain (2); corpora quadrigemina development (1); midbrain dopaminergic neuron differentiation (4)
